# 15Q11 2 Copy Number Variation Syndrome WP4940

Organism: Homo sapiens
Source: Enrichr library WikiPathways 2024 Human
Set type: genes taking part in a curated pathway
Resource: https://www.wikipathways.org/

Genes (9):
CYFIP1 FMR1 NIPA1 NIPA2 TUBGCP2 TUBGCP3 TUBGCP4 TUBGCP5 TUBGCP6
